# D-glucose:proton symporter activity

Organism: Rattus norvegicus
Source: Gene Ontology annotations
Aspect: molecular function
Evidence codes: IDA direct assay; IEA electronic annotation; IMP mutant phenotype; ISO sequence orthology

Enables the transfer of a solute or solutes from one side of a membrane to the other according to the reaction: D-glucose + H+ = D-glucose + H+. Symporter activity enables the active transport of a solute across a membrane by a mechanism whereby two or more species are transported together in the same direction in a tightly coupled process not directly linked to a form of energy other than chemiosmotic energy.

Genes annotated directly (2):
- Slc45a2 (solute carrier family 45, member 2): enables, IEA; ISO
- Slc45a1 (solute carrier family 45, member 1): enables, IDA (occurs in membrane) PMID:12417639; IMP PMID:28434495; IEA; ISO

Identifier: GO:0005356
Synonyms: glucose:proton symporter activity; hydrogen:glucose symporter activity
Parent terms: is a hexose:proton symporter activity; is a D-glucose transmembrane transporter activity
